# triacylglycerol degradation

Organism: Homo sapiens
Source: HumanCyc, ConsensusPathDB

Genes (15):
LIPC PNLIPRP3 LIPF CEL ABHD12 LIPG PNLIPRP1 PNPLA2 MGLL PNLIPRP2 LIPE PNPLA4 PNLIP ABHD6 PNPLA3
